platelet dense granule membrane
Mus musculus, Gene Ontology annotations

The lipid bilayer surrounding the platelet dense granule.

Identifier: GO:0031088
Parent terms: is a secretory granule membrane; part of platelet dense granule
Aspect: cellular component
Evidence codes: IEA electronic annotation; ISO sequence orthology

Genes annotated directly (3):
- Itpr1 (inositol 1,4,5-trisphosphate receptor 1): located in, IEA; ISO
- Abcc4 (ATP-binding cassette, sub-family C member 4): located in, ISO; IEA
- Lamp2 (lysosomal-associated membrane protein 2): located in, ISO; IEA
